Organism: Rattus norvegicus
Source: Reactome, Enrichment Map gene sets
Note: members projected from human orthologs

Genes (2):
Gad1, Gad2

Pathway: GABA synthesis
Identifier: 10185759
